Organism: Homo sapiens
Source: Enrichr library Rummagene signatures
Set type: gene sets mined from supplementary tables of open-access papers
Resource: https://rummagene.com/

Labelled up (20):
- ARSB (arylsulfatase B)
- KLF6 (KLF transcription factor 6)
- HLA-DQA1 (major histocompatibility complex, class II, DQ alpha 1)
- SHPRH (SNF2 histone linker PHD RING helicase)
- ZFP36 (ZFP36 zinc finger CCCH-type)
- CERS6 (ceramide synthase 6)
- WDFY1 (WD repeat and FYVE domain containing 1)
- GLOD4 (glyoxalase domain containing 4)
- PDE1A (phosphodiesterase 1A)
- HLA-DQA2 (major histocompatibility complex, class II, DQ alpha 2)
- DTX3L (deltex E3 ubiquitin ligase 3L)
- B2M (beta-2-microglobulin)
- CASP1 (caspase 1)
- GPI (glucose-6-phosphate isomerase)
- CD24 (CD24 molecule)
- SLC7A2 (solute carrier family 7 member 2)
- ARPC1A (actin related protein 2/3 complex subunit 1A)
- MAGOH (mago homolog, exon junction complex subunit)
- ZNF830 (zinc finger protein 830)
- TGFB2 (transforming growth factor beta 2)

Gene set: PMC3515772-11481 2012 9409 MOESM1 ESM.xls-ART-HAND Vs MS-Up-regulated Genes In ART-HAND And MS
Study: PMC3515772
